Organism: Arabidopsis thaliana
Source: Gene Ontology annotations
Aspect: molecular function
Evidence codes: IDA direct assay

Genes annotated directly (1):
- SIAR1 (nodulin MtN21 /EamA-like transporter family protein): enables, IDA PMID:22312005

GO term: L-amino acid efflux transmembrane transporter activity
Enables the transfer of an L-amino acid from the inside of the cell to the outside of the cell across a membrane.
Identifier: GO:0034639
Synonyms: L-amino acid efflux permease activity; L-amino acid export transporter activity
Parent terms: is a L-amino acid transmembrane transporter activity; is a efflux transmembrane transporter activity
